Organism: Homo sapiens
Source: miEAA, miRTarBase mature

microRNAs (2):
hsa-miR-124-3p, hsa-miR-92b-3p

microRNA set: TUBB6
